Organism: Danio rerio
Source: Alliance of Genome Resources disease annotations
Evidence codes: IEA electronic annotation

Associated genes (1):
- mc2r (melanocortin 2 receptor): implicated via orthology, IEA based on MC2R (Hsa)

Disease: glucocorticoid deficiency 1
A familial glucocorticoid deficiency that has material basis in homozygous or compound heterozygous mutation in the gene encoding melanocortin-2 receptor, which is also referred to as adrenocorticotropin receptor, on chromosome 18p11.
Identifier: DOID:0080621
Synonyms: ACTH resistance; adrenal unresponsiveness to ACTH; familial glucocorticoid deficiency 1; FGD1; GCCD1
Parent terms: is a autosomal recessive disease; is a familial glucocorticoid deficiency; is a steroid inherited metabolic disorder; is a Adrenal Insufficiency
